# potassium ion import across plasma membrane

Organism: Rattus norvegicus
Source: Gene Ontology annotations
Aspect: biological process
Evidence codes: IBA biological aspect of ancestor; IDA direct assay; IEA electronic annotation; IMP mutant phenotype; ISO sequence orthology

The directed movement of potassium ions from outside of a cell, across the plasma membrane and into the cytosol.

Genes annotated directly (11):
- Abcc9 (ATP binding cassette subfamily C member 9): involved in, IDA PMID:8630239
- Atp1a1 (ATPase Na+/K+ transporting subunit alpha 1): involved in, IDA PMID:12531906; IDA PMID:18075585; IBA; ISO
- Hcn2 (hyperpolarization activated cyclic nucleotide gated potassium and sodium channel 2): involved in, IEA; ISO
- Kcnd3 (potassium voltage-gated channel subfamily D member 3): involved in, IDA PMID:27198182
- Kcne2 (potassium voltage-gated channel subfamily E regulatory subunit 2): involved in, IMP PMID:10219239; ISO
- Kcnj1 (potassium inwardly-rectifying channel, subfamily J, member 1): involved in, IMP PMID:9015377; IEA; IBA
- Kcnj10 (potassium inwardly-rectifying channel, subfamily J, member 10): involved in, IMP PMID:17091490; IBA; IEA
- Kcnj11 (potassium inwardly-rectifying channel, subfamily J, member 11): involved in, IDA PMID:8630239; IBA; IEA; ISO
- Kcnj8 (potassium inwardly-rectifying channel, subfamily J, member 8): involved in, IDA PMID:7890693; IBA; IEA; ISO
- Kcnk9 (potassium two pore domain channel subfamily K member 9): acts upstream of or within, ISO | involved in, IBA
- Slc12a6 (solute carrier family 12, member 6): involved in, IEA; ISO

Genes annotated directly: involved in, ISO (6):
Fxyd2, Hcn4, Kcnh2, Kcnq1, Slc12a2, Slc12a7

Genes annotated directly: involved in, IBA; IEA; ISO (4):
- Atp1a2 (ATPase Na+/K+ transporting subunit alpha 2)
- Atp1b1 (ATPase Na+/K+ transporting subunit beta 1)
- Kcnj2 (potassium inwardly-rectifying channel, subfamily J, member 2)
- Kcnj3 (potassium inwardly-rectifying channel, subfamily J, member 3)

Genes annotated directly: involved in, IBA; ISO (4):
Atp1a3, Atp1b2, Atp1b3, Kcnj5

Genes annotated directly: involved in, IBA (12):
- Atp12a (ATPase H+/K+ transporting non-gastric alpha2 subunit)
- Atp1a4 (ATPase Na+/K+ transporting subunit alpha 4)
- Atp4a (ATPase H+/K+ transporting subunit alpha)
- Atp4b (ATPase H+/K+ transporting subunit beta)
- Kcnj12 (potassium inwardly-rectifying channel, subfamily J, member 12)
- Kcnj13 (potassium inwardly-rectifying channel, subfamily J, member 13)
- Kcnj14 (potassium inwardly-rectifying channel, subfamily J, member 14)
- Kcnj15 (potassium inwardly-rectifying channel, subfamily J, member 15)
- Kcnj16 (potassium inwardly-rectifying channel, subfamily J, member 16)
- Kcnj4 (potassium inwardly-rectifying channel, subfamily J, member 4)
- Kcnj6 (potassium inwardly-rectifying channel, subfamily J, member 6)
- Kcnj9 (potassium inwardly-rectifying channel, subfamily J, member 9)

Complexes and other annotated entities (2):
- Inward rectifying potassium channel complex, Kir6.2-SUR2A: involved in, IDA PMID:8630239
- Inward rectifying potassium channel complex, Kir6.2-SUR2B: involved in, IDA PMID:8630239

Identifier: GO:1990573
Parent terms: is a potassium ion transmembrane transport; is a inorganic cation import across plasma membrane
